Organism: Homo sapiens
Source: Enrichr library Rummagene kinases
Set type: gene sets mined from supplementary tables of open-access papers
Resource: https://rummagene.com/

Genes (59):
MUTYH, MYCL, MYCLP1, MYCN, MYD88, MYH9, NAT1, NAT2, NBN, NCOR1, NF1, NF2, NFE2L2, NFKBIA, NKX2-1, NKX2-4, NOTCH1, NOTCH2, NOTCH3, NPM1, NQO1, NRAS, NRG1, NSD1, NTRK1,
NTRK2, NTRK3, PAK3, PALB2, PALLD, PARP1, PARP2, PAX5, PBRM1, PDE11A, PDGFRA, PDGFRB, PDK1, PGR, PHOX2B, PIK3C3, PIK3CA, PIK3R1, PIK3R2, PKHD1, PLAG1, PLK1, PMS1, PMS2, POLD1,
POLD3, POLE, POLH, POT1, PPARD, PPP2R1A, PRDM1, PRKN, SOX1

Gene set: PMC9708584-41379 2022 1127 MOESM1 ESM.docx-0-MTOR MTOR
Study: PMC9708584
